Organism: Homo sapiens
Source: Enrichr library Rare Diseases AutoRIF ARCHS4 Predictions
Set type: genes associated with a disease
Resource: https://amp.pharm.mssm.edu/geneshot/

Genes (200):
A2M, ABCA2, ABCA7, ABHD17A, ABR, ACAP3, ACIN1, ADCY7, AHSA2P, AKNA, ANAPC2, ANKRD13D, APOA2, APOB, ARAP1, ARHGAP27, ARHGAP30, ARHGAP4, ARHGAP45, ARHGEF18, ARHGEF2, ARRB2, ATP2A3, ATXN2L, ATXN7L3,
BAZ2A, CABIN1, CAMKK2, CAMTA2, CARMIL2, CBX7, CCDC88B, CCDC88C, CDC42SE1, CDKN1B, CFAP410, CHD3, CIC, CLASRP, CLDN20, CLSTN3, CORO1A, CREBBP, CSK, CTDSP1, CUL9, CYTH1, DDX17, DENND1C, DENND3,
DENND4B, DGKD, DGKZ, DIDO1, DNM2, DOCK2, DOCK8, EHBP1L1, ELF4, EML3, ENGASE, ETS1, EVL, FAM193B, FAM53B, FBRS, FBXO41, FBXW10, FMNL1, GAK, GAS7, GMIP, GNAT1, GPC3, GRK2,
HLA-B, HNRNPUL2, HTT, IKZF1, IL17RA, IMPG1, IQSEC1, ITGAL, ITPKB, KCNAB2, KCNC3, KDM2A, KHNYN, KIAA0513, KLF13, KLF2, KMT2B, LENG8, LRCH4, MAN2C1, MAPK8IP3, MARF1, MINK1, MISFA, MLLT6,
MSL1, MYO15B, MYO18A, MYO9B, NBEAL2, NLRC5, NLRP1, NPIPA1, OGFR, PABPN1, PACS1, PBX2, PI16, PI4KA, PIK3CD, PITPNM1, PKD1, PLAAT3, PLCB2, PLCG1, PPP1R12C, PPP1R9B, PPP3R1, PPP6R1, PPP6R2,
PREX1, PRKCE, PRR12, PTK2B, RABL2B, RALGDS, RAPGEF1, RASA3, RASAL3, RASGRP2, RBL2, RCVRN, RGS19, RLBP1, RNF166, RNF213, RNF44, RPS6KA3, SAP25, SBF1, SEPTIN9, SETD1B, SF1, SGSM2, SH3BP1,
SH3TC1, SIK3, SIN3B, SIPA1, SKI, SMAP2, SMLR1, SNRNP70, SORL1, SPOCK2, SRCAP, SRRM2, STAT5B, STAT6, SUN2, SUPT6H, TAOK2, TCIRG1, TECPR1, TEP1, TEPSIN, TGFB1, TGOLN2, TLE5, TMC6,
TMC8, TMEM259, TMEM63A, TNFRSF14, TNK2, TPCN1, TRAPPC10, TRAPPC14, TUBGCP6, TYK2, TYROBP, UBALD1, UPF1, USF2, VARS2, WAS, WDR81, WDTC1, WIPF1, WNK1, YPEL3, ZAP70, ZMIZ2, ZNF592, ZSWIM8

Gene set: Chromosome 13 ring
